Organism: Macaca mulatta
Source: Gene Ontology annotations
Aspect: molecular function
Evidence codes: IBA biological aspect of ancestor; IEA electronic annotation; ISS sequence or structural similarity

Genes annotated directly (3):
- LOC705334 (C-type lectin domain family 4 member G-like): enables, IBA
- CD34 (CD34 molecule): enables, IEA; ISS
- GUSBA (glucuronidase, beta, a): enables, IBA

Genes annotated directly: enables, IEA (154):
ACAN, ADGRL1, ADGRL2, ADGRL3, ALLC, ARL6, ASGR1, ASGR2, ATRN, ATRNL1, BACE2, BCAN, CALR, CD209, CD209L2, CD248, CD302, CD69, CD72, CD93, CEMIP, CEMIP2, CHODL, CLEC10A, CLEC11A,
CLEC12A, CLEC12B, CLEC14A, CLEC17A, CLEC18A, CLEC19A, CLEC1A, CLEC1B, CLEC2A, CLEC2B, CLEC2D, CLEC2L, CLEC3A, CLEC3B, CLEC5A, CLEC7A, CLEC9A, CNTN1, CNTN2, COL9A1, COLEC10, COLEC11, COLEC12, CRYBG1, CRYBG2,
DGCR2, EMC7, EMCN, EPM2A, EVA1C, F6S178, F7EYA0, FAM3A, FAM3B, FAM3C, FAM3D, FAM47E, FBXO2, FREM1, GAA, GALM, GALNT1, GALNT10, GALNT11, GALNT12, GALNT13, GALNT14, GALNT15, GALNT16, GALNT17,
GALNT18, GALNT2, GALNT3, GALNT4, GALNT5, GALNT6, GALNT7, GALNT9, GALNTL6, GANAB, GANC, GCKR, GFPT1, GFPT2, GPCPD1, KLRB1, KLRC1, KLRC2, KLRC3, KLRD1, KLRF1, KLRF2, KLRG1, KLRG2, KLRK1,
KRT1, LAYN, LGALS1, LGALS12, LGALS16, LGALS3, LMAN1, LMAN1L, LMAN2, LMAN2L, LOC100424026, LOC696721, LOC701715, LOC709790, LOC711810, LOC714226, LOC716890, LY75, MAB21L2, MAN2A1, MAN2A2, MAN2B1, MAN2B2, MAN2C1, MBL1,
MBL2, MGAM, MGAM2, MRC1, MRC2, NCAN, NDUFA9, OLR1, PKD1, PLA2R1, POMGNT1, PRG3, PRPF19, PRSS21, PTPRB, REG1A, REG1B, REG3G, REG4, SELE, SELL, SELP, SFTPA1, SI, SLC43A3,
STBD1, THBD, VCAN, ZG16

Genes annotated directly: enables, IEA; IBA (7):
CLEC4E, CLEC4G, FCER2, LGALS2, LOC100427967, LOC106993942, MLEC

Genes annotated directly: enables, IBA; IEA (14):
- A0A1D5QAR4
- CD207 (CD207 molecule)
- CLEC4A (C-type lectin domain family 4 member A)
- CLEC4C (C-type lectin domain family 4 member C)
- CLEC4D (C-type lectin domain family 4 member D)
- CLEC4F (C-type lectin domain family 4 member F)
- CLEC6A (C-type lectin domain containing 6A)
- GRIFIN (galectin-related inter-fiber protein)
- LGALS4 (galectin 4)
- LGALS8 (galectin 8)
- LGALSL (galectin like)
- LOC114674161 (galectin-7)
- LOC694781
- LOC699292

Further genes annotated to more specific terms (61):
- HK3 (hexokinase 3)
- CLN5 (CLN5 lysosomal BMP synthase)
- ENPP2 (ectonucleotide pyrophosphatase/phosphodiesterase 2)
- F7GWE6
- PPP1R3G (protein phosphatase 1 regulatory subunit 3G)
- PRG4 (proteoglycan 4)
- G6PD (glucose-6-phosphate dehydrogenase)
- PPP1R3D (protein phosphatase 1 regulatory subunit 3D)
- PFKL (phosphofructokinase, liver type)
- P4HA3 (prolyl 4-hydroxylase subunit alpha 3)
- IGF2R (insulin like growth factor 2 receptor)
- OGFOD3 (2-oxoglutarate and iron dependent oxygenase domain containing 3)
- PPP1R3A (protein phosphatase 1 regulatory subunit 3A)
- PLOD1 (procollagen-lysine,2-oxoglutarate 5-dioxygenase 1)
- HK1 (hexokinase 1)
- SLC2A3 (solute carrier family 2 (facilitated glucose transporter), member 3)
- ENG (endoglin)
- PPP1R3E (protein phosphatase 1 regulatory subunit 3E)
- SLC2A8 (solute carrier family 2 member 8)
- P4HA2 (prolyl 4-hydroxylase subunit alpha 2)
- ITLN1 (intelectin 1)
- PPP1R3F (protein phosphatase 1 regulatory subunit 3F)
- P3H3 (prolyl 3-hydroxylase 3)
- PLOD3 (procollagen-lysine,2-oxoglutarate 5-dioxygenase 3)
- FUOM (fucose mutarotase)
- HK2 (hexokinase 2)
- ACR (acrosin)
- AGL (amylo-alpha-1, 6-glucosidase, 4-alpha-glucanotransferase)
- PHYH (phytanoyl-CoA 2-hydroxylase)
- FBP1 (fructose-bisphosphatase 1)
- LOXL2 (lysyl oxidase like 2)
- PTX3 (pentraxin 3)
- GPI (glucose-6-phosphate isomerase)
- PPP1R3C (protein phosphatase 1 regulatory subunit 3C)
- PLOD2 (procollagen-lysine,2-oxoglutarate 5-dioxygenase 2)
- GCK (glucokinase)
- P4HA1 (prolyl 4-hydroxylase subunit alpha 1)
- EGLN3 (egl-9 family hypoxia inducible factor 3)
- pgi
- ALPK1 (alpha kinase 1)
- OGFOD1 (2-oxoglutarate and iron dependent oxygenase domain containing 1)
- EGLN2 (egl-9 family hypoxia inducible factor 2)
- SFTPD (surfactant protein D)
- OGFOD2 (2-oxoglutarate and iron dependent oxygenase domain containing 2)
- HKDC1 (hexokinase domain containing 1)
- GALK1 (galactokinase 1)
- ALDOA (aldolase, fructose-bisphosphate A)
- P3H2 (prolyl 3-hydroxylase 2)
- PFKM (phosphofructokinase, muscle)
- ENDOU (endonuclease, poly(U) specific)
- LOC719831
- ENPP1 (ectonucleotide pyrophosphatase/phosphodiesterase 1)
- ALDOB (aldolase, fructose-bisphosphate B)
- LOC715795 (solute carrier family 2, facilitated glucose transporter member 3)
- EGLN1 (egl-9 family hypoxia inducible factor 1)
- MAMU-DRA (major histocompatibility complex, class II, DR alpha)
- PPP1R3B (protein phosphatase 1 regulatory subunit 3B)
- CHID1 (chitinase domain containing 1)
- P3H1 (prolyl 3-hydroxylase 1)
- P4HTM (prolyl 4-hydroxylase, transmembrane)
- PYGL (glycogen phosphorylase L)

GO term: carbohydrate binding
Binding to a carbohydrate, which includes monosaccharides, oligosaccharides and polysaccharides as well as substances derived from monosaccharides by reduction of the carbonyl group (alditols), by oxidation of one or more hydroxy groups to afford the corresponding aldehydes, ketones, or carboxylic acids, or by replacement of one or more hydroxy group(s) by a hydrogen atom. Cyclitols are generally not regarded as carbohydrates.
Identifier: GO:0030246
Synonyms: sugar binding
Parent terms: is a binding
Child terms with annotated genes: polysaccharide binding (23); monosaccharide binding (62); oligosaccharide binding (10)
